Organism: Homo sapiens
Source: Enrichr library Orphanet Augmented 2021
Set type: genes associated with a disease
Resource: http://www.orphadata.org/

Genes (101):
ESCO2, PARPBP, CCDC138, CENPU, DDIAS, FANCI, VRK1, LRR1, DNA2, CENPI, POLQ, SGO1, ORC1, MAD2L1, USP1, ARHGAP11A, CENPK, FANCB, CHEK1, RFC4, TDP1, NUSAP1, ATAD5, ITGB3BP, ERCC6L,
ZGRF1, TFAM, BORA, HELLS, NDC80, PRIM2, MCM10, DEPDC1B, RAD18, TIPIN, POLE2, MAGOHB, SKA3, YEATS4, EXOSC9, ZWILCH, TBC1D31, KIF20B, CENPE, HMGB2, HAUS1, TMPO, STIL, DBF4, BRIP1,
NUF2, WDHD1, BRCA2, EXOSC3, KIF15, SMC4, CENPL, RBL1, BRIX1, PRIM1, KIF18A, SGO2, CENPH, CCDC77, FIRRM, WDR76, NOP58, KIF14, PCLAF, BARD1, CKAP2, RAD51AP1, KIF11, FANCM, CLSPN,
NUP54, FBXO5, MASTL, NUP37, SLF1, NUP35, CIP2A, RFC3, NOL11, PLK4, MND1, NEIL3, SNRPD1, MCM6, FANCD2, KNL1, HAT1, SASS6, CCDC18, BLM, MTBP, NUP107, SAAL1, RFC5, HAUS6,
EZH2

Gene list: Microcephaly-complex motor and sensory axonal neuropathy syndrome ORPHA:423894
